Compounds and their targets, Probes & Drugs
Organism: Homo sapiens
Each line gives the genes, then the name.

17HSDCL (biochemical pActivity 4.68); KMT2A (biochemical pActivity 5.55); MEN1 (biochemical pActivity 5.55) -> WAY-356541
17HSDCL (biochemical pActivity 5.66); LMNA (biochemical pActivity 7.45) -> BENZYL CINNAMATE
1A (biochemical pActivity 4.16); REP (inhibitor; covalent) -> PD195073
1A (biochemical pActivity 4.3); REP (biochemical pActivity 4.3) -> ML188 Analog
1A (biochemical pActivity 4.58) -> Bavachinin
1A (biochemical pActivity 4.81); ORF1 (inhibitor; covalent) -> PD194238
1A (biochemical pActivity 4.88) -> NEOBAVAISOFLAVONE
1A (biochemical pActivity 4.88); REP (biochemical pActivity 4.88) -> ML300 Analog
1A (biochemical pActivity 5.12); KMT2A (biochemical pActivity 4.5); MEN1 (biochemical pActivity 4.5) -> BITHIONOLOXIDE
1A (biochemical pActivity 5.14); PTPN1 (biochemical pActivity 4.56); DHODH (biochemical pActivity 6.89) -> ISOBAVACHALCONE
1A (biochemical pActivity 5.17) -> O-Methylbroussochalcone B
1A (biochemical pActivity 5.38); ALOX5AP (biochemical pActivity 4.68) -> Psoralidin
1A (biochemical pActivity 5.51) -> compound 25c [PMID: 23747811]
1A (biochemical pActivity 5.82); REP (biochemical pActivity 5.6) -> ML188
1A (biochemical pActivity 6.82); REP (biochemical pActivity 5.76) -> compound 3k [PMID: 24568342]
1A (covalent) -> PD135443
1A (covalent; biochemical pActivity 5.65) -> PD140134
1A (covalent; biochemical pActivity 6.18); REP (biochemical pActivity 6.54) -> PD140132
1A (covalent; biochemical pActivity 7.24) -> PD140130
1A (inhibitor; covalent) -> PD193438
1A (inhibitor; covalent) -> PD193443
1A (inhibitor; covalent) -> PD193445
1A (inhibitor; covalent) -> PD193447
1A (inhibitor; covalent) -> PD193645
1A (inhibitor; covalent) -> PD194758
1A (inhibitor; covalent) -> PD194760
1A (inhibitor; covalent) -> PD194762
1A (inhibitor; covalent) -> PD194764
1A (inhibitor; covalent) -> PD194766
1A (inhibitor; covalent) -> PD194768
1A (inhibitor; covalent) -> PD195266
1A (inhibitor; covalent) -> PD195268
1A (inhibitor; covalent) -> PD195461
1A (inhibitor; covalent); REP (inhibitor; covalent) -> PD193385
1A (inhibitor; covalent); REP (inhibitor; covalent) -> PD193546
1A (inhibitor; covalent); REP (inhibitor; covalent) -> PD194895
56K.02/CGD6_20 (biochemical pActivity 5.27); GUAB (biochemical pActivity 5.77) -> PD217610
56K.02/CGD6_20 (biochemical pActivity 5.3) -> WAY-341072
56K.02/CGD6_20 (biochemical pActivity 5.6) -> WAY-338751
56K.02/CGD6_20 (biochemical pActivity 5.82) -> WAY-338754
